Organism: Homo sapiens
Source: miEAA, TransmiR Transcription factors precursor

microRNAs (3):
- hsa-mir-200a
- hsa-mir-200b
- hsa-mir-429

microRNA set: FOXF2
